Organism: Mus musculus
Source: miEAA, miRTarBase mature

microRNAs (24):
mmu-miR-124-3p, mmu-miR-125b-2-3p, mmu-miR-148a-3p, mmu-miR-148b-3p, mmu-miR-152-3p, mmu-miR-1960, mmu-miR-1b-5p, mmu-miR-201-5p, mmu-miR-297b-3p, mmu-miR-466a-3p, mmu-miR-466b-3p, mmu-miR-466c-3p, mmu-miR-466d-3p, mmu-miR-466d-5p, mmu-miR-466e-3p, mmu-miR-466i-5p, mmu-miR-466k, mmu-miR-466l-5p, mmu-miR-466m-3p, mmu-miR-466n-3p, mmu-miR-466o-3p, mmu-miR-466p-3p, mmu-miR-467g, mmu-miR-669m-3p

microRNA set: Ccna2
